# PD170586

Organism: Homo sapiens
Source: Probes & Drugs

Targets (4):
- LOX (lysyl oxidase): biochemical pActivity 6.1
- LOXL2 (lysyl oxidase like 2): covalent; biochemical pActivity 7.3; cellular pActivity 7.3
- DAO (D-amino acid oxidase): biochemical pActivity 6.5
- MAOB (monoamine oxidase B): cellular pActivity 6.9
